# Gasping for breath

Organism: Homo sapiens
Source: DisGeNET, all sources
Class: Sign or Symptom

Score below 0.1, mostly text-mined (8):
BCL2 HTR2A PTGES FEV POLE4 POLD4 SNORD116@ H3P5

UMLS: C0425449
